# blood vessel

Organism: Homo sapiens
Source: TISSUES (Jensen lab), knowledge channel; confidence from 1 to 5
Aspect: BrendaTissueOBO

Any of the vessels through which blood circulates in the body.

Genes annotated directly: confidence 4, UniProtKB-RC (289):
SLC14A1, SUMO3, MMP10, FBXO9, FKBP5, RANBP1, PGAP6, IDS, COPB1, PDGFD, MCOLN1, OSTF1, ATRIP, MYLK, TWSG1, ATP6AP2, FN1, GNPDA2, APOL2, SCPEP1, TCEAL3, AEBP1, CTHRC1, VIM, GSTM1,
SUMO2, PDZD11, EXO5, EIF2A, ATP13A3, CFLAR, HHIP, IFITM3, SNN, TACC2, LIN37, TBXA2R, PDSS1, MS4A6A, TRMT1L, ELP5, NDST1, ZC3H15, CRISPLD1, JAG1, GNS, APOL3, FIBP, SPTAN1, CNN1,
ARL1, ACE, NOB1, DNAJB6, IRAK2, TMEM126B, KIF20A, COX7A2, TXNDC17, GRHPR, PGM2, SLC40A1, PARP6, ZRANB1, APBB2, DNAJC13, TWF2, YIPF5, UNC50, PROM1, PLOD2, APP, CLCN6, PUM1, DROSHA,
CXCR3, DOCK5, C1GALT1C1, THBS1, ATP7A, GP1BA, RIPK1, HERPUD1, CHST1, IL33, SHROOM3, PLCG1, CCL23, CDC5L, RASD2, CD320, EGLN1, SLC13A4, NSUN3, MORF4L1, ADH1B, DGKZ, PLTP, SAMD1, SMOC2,
LAS1L, EIF3K, VCL, UBAC1, MYEF2, CSRP2, SCFD2, SAMD9, RUVBL1, SPRY4, LAMC1, TCTN1, RIPK2, CCN2, HILPDA, XRCC5, DGKE, DENND1A, SEC23IP, PTGIS, INPP5F, TSC22D3, ECE1, USP16, EMCN,
PHLDB2, RPA1, ARHGAP17, SPHAR, VIRMA, ABI1, ZNF71, ANTXR2, ABHD18, TCERG1, ANGPT4, PHF10, FGF5, GLT8D1, CDH5, TBC1D8B, P4HA3, OTOGL, SSR2, ANXA2, PTGS2, MYL9, S1PR1, CD109, WDR26,
COQ5, TMEM204, A2M, NFXL1, TNFRSF25, ZNF580, FLNB, RORA, MCAM, VWF, ARNT, PTX3, FBN2, PPP1R14A, COMMD6, ZNF419, ERN1, MCCC1, CSTF2T, ADD2, NOD1, FGD6, CDK5RAP3, GFM2, HERC6,
MMRN1, FOSL2, LRP10, POGLUT2, ANP32E, PTPRG, SKIL, SCARF1, AKAP12, ARL4A, VCAM1, CALD1, SMAD7, MSTO1, ANGPTL4, NOX4, EIF3M, GLB1L2, MINDY3, ADAMTS1, EGLN3, FOSL1, INTS4, KLHDC1, PROCR,
C1QTNF3, HSDL2, TNFAIP2, RIPK3, CRYGS, EIF3L, TSC2, KCTD10, VCAN, SELE, PGR, KCNMA1, NDRG1, TCEANC, CHST2, DCBLD2, STYX, KCNIP2, LTAP1, MTTP, PDE4D, CCL18, ITGA2, CTNNBL1, MXD3,
ICAM2, MYL6, ITGAV, LIPG, NME6, ZNF211, CYP4X1, BMAL2, FOCAD, RPL5, COG6, DYNC1LI1, SCD5, STOML1, DPP8, PPP3CC, TRPV4, AKT1S1, ENSA, TAGLN, WDR41, KCNMB1, SECISBP2L, PLEKHA8, JAM2,
POLI, MED6, GATA2, ORMDL2, PPP4R3A, POGK, ECSCR, DIMT1, ENOPH1, VKORC1, ADGRG6, CLCN3, TDRKH, NDOR1, SSBP3-AS1, ARMCX1, TBC1D8, TGM2, HM13, PLCD1, TJP2, CDCA8, GPBP1, PLXDC1, SPOP,
CLCN2, FADD, NOTCH1, ANGPT2, ESM1, CLCN5, ITGA11, CSGALNACT2, CDH13, PSMC6, ERGIC2, TNFAIP1, MRPL1, AGER

Identifier: BTO:0001102
Parent terms: part of vascular system
Child terms with annotated genes: vein (2); artery (177); blood vessel endothelium (116); capillary (1)
